Disease: X-linked intellectual disability-short stature-overweight syndrome
Species: Homo sapiens
Database: Rat Genome Database disease ontology annotations
Description: A syndromic X-linked intellectual disability characterized by borderline to severe intellectual disability often associated with speech delay, short stature, elevated body mass index, and a truncal obesity pattern in older males that has material basis in hemizygous mutation in the THOC2 gene on chromosome Xq25.
Identifier: DOID:0112056
Synonyms: Kumar type of X-linked syndromic intellectual developmental disorder; MRX12; MRX35; MRXSK; XLID12; X-linked intellectual developmental disorder 12
Parent terms: is a syndromic X-linked intellectual disability; is a X-linked recessive disease
Evidence codes: IAGP association of genotype and phenotype; ISS sequence or structural similarity

Genes annotated directly (1):
- THOC2 (THO complex subunit 2): IAGP from ClinVar; IAGP from OMIM; IAGP from ClinVar PMID:25741868; 2 more
